Organism: Homo sapiens
Source: Enrichr library PFOCR Pathways 2023
Set type: genes read from a pathway figure of a published paper
Resource: https://pfocr.wikipathways.org/

Genes (10):
- TNF (tumor necrosis factor)
- CASP3 (caspase 3)
- CASP9 (caspase 9)
- STAM (signal transducing adaptor molecule)
- BAD (BCL2 associated agonist of cell death)
- FADD (Fas associated via death domain)
- TRADD (TNFRSF1A associated via death domain)
- EPO (erythropoietin)
- TRA (T cell receptor alpha locus)
- ATM (ATM serine/threonine kinase)

Set: PMC4325706 F3
Study: PMC4325706
